intercostal muscle internal layer
Mus musculus, Alliance of Genome Resources curated wild-type expression

Identifier: EMAPA:18523
Parent terms: part of intercostal muscle
Aspect: anatomical structure

Genes expressed here (1):
- Pygm (muscle glycogen phosphorylase): (TS23, RNA in situ) PMID:21267068
